Transcription factor: FOXD4L5 (forkhead box D4 like 5)
Species: Homo sapiens
Database: ChEA3 tissue library, cervix
Content: genes co-expressed with the factor in samples of this tissue

Co-expressed genes (300):
TAS2R6P ZBTB5 TAS2R5 ZDHHC23 CRYGS HSP90B1 KTN1 IGIP PON2 GOLGA6L9 ZBTB34 UNC5CL ZKSCAN8 NBPF8 NEMP1 CTAGE3P STT3B SH2D7 SHOX2 LGR4 ADAT2 TMTC4 GSTT2B LRP6 NFE2L3P1
HS2ST1 DNHD1 WDR19 HOXD10 SEC61A2 ZBTB33 CKMT1A RPS27P25 PRKAB2 CRKL CKMT1B GOLGA6L10 MSH5-SAPCD1 CAPRIN2 LUC7L3 ELOVL5 PLEKHA8 MTND5P8 ACAD11 RBM26 DDX42 ZFC3H1 MSANTD2 TCERG1 GXYLT1
BP-2171C21.6 TMEM245 FIGN PHTF2 RP11-562I5.1 RP11-526D8.7 ATP11C RBAK METAP1D ANAPC4 PRPF39 FAR1 HP1BP3 PIGN WBP1LP8 MSL1 LPIN1 NDFIP1 STRADA LAMB2 SLC25A27 ZNF248 OGA ZNF700 SAGE1
NAPEPLD PURA DDX17 JRKL SLC11A2 UBP1 MSTO1 WLS NINL BPNT2 GUCA1B PDIA6 CDC42P3 FBXO44 FBLN2 CDK5RAP3 NR2C1 DCUN1D4 VN1R51P ZNF449 ARGLU1 MSTO2P ERCC3 ZNF589 PAICSP6
RP11-192M23.1 STK36 DCAF8 OR4F2P NES PTPDC1 TAS2R20 RP11-467L19.8 SUGP2 TM9SF3 CPT1B SS18L1 ACAD8 TTLL3 IMPG1 FNBP4 SETD5 CPSF6 OTUD3 OR4F21 ATL2 LPCAT3 HACD3 RP11-777F6.3 PRPF40A
PAXBP1 SAMD8 APLP2 IARS2 SRSF11 TSPO2 TTC13 LAPTM4B ABCC4 CEP120 C2CD2 FMNL2 IPPK SLC5A6 PRP4K AC026348.1 ECEL1 GAGE13 ZFP62 RANP4 YTHDC2 RP11-304F15.5 CCDC93 FKBP10 UBA5
GLB1L2 RP11-474L23.3 ERVFRD-3 MRPS18AP1 MTERF2 SKIC3 CH17-258A22.4 THOC1 RCOR3 RP4-580O19.2 SLC5A3 RP11-350E12.4 NSUN5P1 SEMA6C PCOLCE2 CENPF CEP290 ATP2C1 RBM33 PDP2 SNAP25 ZNF318 FUBP1 WASH2P SLC6A6
SEC31B TTC14 MRPS25 RP11-266L9.3 CDCA7 RBM6 NEU3 CT45A2 RBM12B SSX6P RP5-875O13.7 FBXW11P1 AGL PRKAA2 FAM199X NKTR AHSA2P CDC50A RANBP6 NBPF15 RLIM FZD3 AK3P3 PNISR NEPNP
CCAR1 GLT8D1 CELF1 CDH12P2 PLPP6 SRSF1 SLC37A3 TMEM131L HEXB MFSD8 UBR5 ZC3H11A PI4KAP1 ARHGAP21 PREPL NOXRED1 AMIGO1 WDR11 CRELD1 TRAM1 ZNF678 CAND1 MATCAP1 USP47 DYRK2
SMARCAD1 ZSCAN9 DNM1L ALG6 UNC13A EFCAB7 RP11-329J18.4 SLC19A2 LAMC1 PANK3 LPGAT1 FAM76B ATP7B IGLVIVOR22-1 RAB17 CEP57 ZNF132 SRGAP2C IFT172 PTCD3 COPB1 RNF169 DEPDC1 EDEM3 VCPIP1
SYNGAP1 TEX56P RP11-22B23.1 EWSR1 PIGK RP11-521C10.1 PAICSP5 PRSS37 PDE8A RBL2 SLC71A1 DNAJC25 HECTD2 AC024937.6 SLC25A12 AC093838.4 FOXJ3 REV1 BCRP6 SLC35G1 XPO4 TRAF5 TEX15 DHX15 TLCD4
FHIP2A RAVER2 TSC1 TMEM181 SACS ATRN FBXO9 TLCD4-RWDD3 TRMT13 ZNF831 AL590762.11 ZRANB2 NUFIP2 GOLGA2P5 PAN2 PKN2 FAM20B SGK2 PHF6 PI4KAP2 HMGN1 ZNF189 CUZD1 NIPA1 STT3A
